# retinitis pigmentosa

Organism: Xenopus tropicalis
Source: Alliance of Genome Resources disease annotations
Evidence codes: IEA electronic annotation

A retinal degeneration characterized by the gradual deterioration of the photoreceptors or the retinal pigment epithelium of the retina leading to progressive sight loss.

Associated genes (71):
- abca4 (ATP binding cassette subfamily A member 4): implicated via orthology, IEA based on ABCA4 (Hsa)
- adgrv1 (adhesion G protein-coupled receptor V1): implicated via orthology, IEA based on adgrv1 (Dre)
- agtpbp1 (ATP/GTP binding carboxypeptidase 1): implicated via orthology, IEA based on Agtpbp1 (Mmu)
- aifm1 (apoptosis inducing factor, mitochondria associated 1): marker via orthology, IEA based on Aifm1 (Rno)
- bcan (brevican): marker via orthology, IEA based on BCAN (Hsa)
- ca4.2 (carbonic anhydrase IV gene 2): implicated via orthology, IEA based on CA4 (Hsa)
- cat (catalase, gene 1): implicated via orthology, IEA based on CAT (Hsa)
- cat.2 (catalase, gene 2): implicated via orthology, IEA based on CAT (Hsa)
- cat.3 (catalase, gene 3): implicated via orthology, IEA based on CAT (Hsa)
- ccdc66 (coiled-coil domain containing 66): implicated via orthology, IEA based on Ccdc66 (Mmu)
- cerkl (CERK like autophagy regulator): implicated via orthology, IEA based on cerkl (Dre); IEA based on CERKL (Hsa)
- cfap418 (cilia and flagella associated protein 418): implicated via orthology, IEA based on Cfap418 (Mmu)
- clrn1 (clarin 1): implicated via orthology, IEA based on Clrn1 (Rno)
- cnga1 (cyclic nucleotide gated channel alpha 1): implicated via orthology, IEA based on CNGA1 (Hsa)
- cngb1 (cyclic nucleotide gated channel beta 1): implicated via orthology, IEA based on CNGB1 (Hsa), Cngb1 (Mmu)
- cntf (ciliary neurotrophic factor): marker via orthology, IEA based on Cntf (Rno)
- crb1 (crumbs 1, cell polarity complex component): implicated via orthology, IEA based on CRB1 (Hsa), crb (Dme); IEA based on CRB1 (Hsa)
- crb2 (crumbs 2, cell polarity complex component): implicated via orthology, IEA based on Crb2 (Mmu), crb (Dme)
- cwc27 (CWC27 spliceosome-associated protein): implicated via orthology, IEA based on CWC27 (Hsa), Cwc27 (Mmu)
- dhx38 (DEAH-box helicase 38): implicated via orthology, IEA based on PRP16 (Sce)
- edn1 (endothelin 1): marker via orthology, IEA based on EDN1 (Hsa)
- epg5 (ectopic P-granules autophagy protein 5 homolog): implicated via orthology, IEA based on Epg5 (Mmu)
- fdxr (ferredoxin reductase): implicated via orthology, IEA based on ARH1 (Sce)
- fgfr2 (fibroblast growth factor receptor 2): implicated via orthology, IEA based on Fgfr2 (Rno)
- fscn2 (fascin actin-bundling protein 2, retinal): implicated via orthology, IEA based on FSCN2 (Hsa)
- fsd1l (fibronectin type III and SPRY domain containing 1-like): implicated via orthology, IEA based on FSD1L (Hsa)
- grin2b (glutamate receptor, ionotropic, N-methyl D-aspartate 2B): marker via orthology, IEA based on Grin2b (Rno)
- gucy2d (guanylate cyclase 2D, membrane (retina-specific)): implicated via orthology, IEA based on GUCY2D (Hsa)
- hgf (hepatocyte growth factor): marker via orthology, IEA based on HGF (Hsa)
- hk1 (hexokinase 1): implicated via orthology, IEA based on HK1 (Hsa)
- ift27 (intraflagellar transport 27): implicated via orthology, IEA based on ift27 (Dre)
- impdh1 (inosine monophosphate dehydrogenase 1): implicated via orthology, IEA based on IMPDH1 (Hsa)
- kl (klotho): marker via orthology, IEA based on Kl (Rno)
- LOC100488960 (metallothionein): marker via orthology, IEA based on Mt2 (Rno)
- LOC116406627 (U4/U6 small nuclear ribonucleoprotein Prp4-like): implicated via orthology, IEA based on prpf4 (Dre)
- lrat (lecithin retinol acyltransferase): implicated via orthology, IEA based on LRAT (Hsa)
- med12 (mediator complex subunit 12): implicated via orthology, IEA based on MED12 (Hsa)
- mfrp (membrane frizzled-related protein): implicated via orthology, IEA based on MFRP (Hsa)
- mfsd8 (major facilitator superfamily domain containing 8): implicated via orthology, IEA based on MFSD8 (Hsa)
- ngf (nerve growth factor): marker via orthology, IEA based on Ngf (Rno)
- nrl (neural retina leucine zipper): implicated via orthology, IEA based on NRL (Hsa)
- ofd1 (oral-facial-digital syndrome 1): implicated via orthology, IEA based on OFD1 (Hsa)
- opn4 (opsin 4): implicated via orthology, IEA based on ninaE (Dme)
- opn4b (melanopsin B): implicated via orthology, IEA based on ninaE (Dme)
- pde6a (phosphodiesterase 6A): implicated via orthology, IEA based on Pde6a (Mmu)
- pde6b (phosphodiesterase 6B): implicated via orthology, IEA based on Pde6b (Mmu), Pde6b (Rno)
- pde6g (phosphodiesterase 6G): implicated via orthology, IEA based on Pde6g (Mmu)
- prpf3 (pre-mRNA processing factor 3): implicated via orthology, IEA based on PRPF3 (Hsa)
- prpf31 (pre-mRNA processing factor 31): implicated via orthology, IEA based on PRP31 (Sce), Prp31 (Dme), prpf31 (Dre)
- prpf4 (pre-mRNA splicing tri-snRNP complex factor PRPF4): implicated via orthology, IEA based on prpf4 (Dre)
- prpf8 (pre-mRNA processing factor 8): implicated via orthology, IEA based on PRPF8 (Hsa), prp-8 (Cel)
- prph2l (peripherin 2 like): implicated via orthology, IEA based on PRPH2 (Hsa)
- prps1 (phosphoribosyl pyrophosphate synthetase 1): implicated via orthology, IEA based on PRPS1 (Hsa)
- pten (phosphatase and tensin homolog): marker via orthology, IEA based on Pten (Rno)
- rgr (retinal G protein coupled receptor): implicated via orthology, IEA based on RGR (Hsa)
- rho (rhodopsin): implicated via orthology, IEA based on RHO (Hsa), rho (Dre)
- rlbp1 (retinaldehyde binding protein 1): implicated via orthology, IEA based on RLBP1 (Hsa), rlbp1a (Dre)
- rp2 (RP2, ARL3 GTPase activating protein): implicated via orthology, IEA based on RP2 (Hsa)
- rpe65 (retinal pigment epithelium-specific protein 65kDa): implicated via orthology, IEA based on RPE65 (Hsa)
- rpgr (retinitis pigmentosa GTPase regulator): implicated via orthology, IEA based on RPGR (Hsa)
- rpgrip1 (RPGR interacting protein 1): implicated via orthology, IEA based on RPGRIP1 (Hsa), rpgrip1 (Dre)
- serpinf1 (serpin peptidase inhibitor, clade F (alpha-2 antiplasmin, pigment epithelium derived factor), member 1): implicated via orthology, IEA based on SERPINF1 (Hsa)
- slc6a6 (solute carrier family 6 member 6): implicated via orthology, IEA based on Slc6a6 (Mmu)
- snrnp200 (small nuclear ribonucleoprotein, U5 200kDa subunit): implicated via orthology, IEA based on BRR2 (Sce), SNRNP200 (Hsa)
- sod1 (superoxide dismutase 1): implicated via orthology, IEA based on SOD1 (Hsa)
- tmem67 (transmembrane protein 67): implicated via orthology, IEA based on TMEM67 (Hsa)
- trnt1 (tRNA nucleotidyl transferase, CCA-adding, 1): implicated via orthology, IEA based on TRNT1 (Hsa)
- tulp1 (TUB like protein 1): implicated via orthology, IEA based on TULP1 (Hsa)
- vegfa (vascular endothelial growth factor A): marker via orthology, IEA based on VEGFA (Hsa)
- vegfb (vascular endothelial growth factor B): marker via orthology, IEA based on VEGFA (Hsa)
- wdr19 (WD repeat domain 19): implicated via orthology, IEA based on WDR19 (Hsa)

Further genes annotated to more specific terms (86):
abhd12, agbl5, ahr, alms1, arhgef18, arl2bp, arl3, arsg, bbs2, best1, cacna2d4, cc2d2a, cdh23, cfap20, cib2, clcc1, cln3, cnnm4, crx, dhdds, espn, exosc2, fam161a, flvcr1, hars1,
hars2, hgsnat, hkdc1l, idh3a, idh3b, idh3g, ift140, ift172, ift43, impg1, impg2, iqcb1, kif3b, kiz, klc4, klhl7, LOC100493599, LOC116409447, mak, mertk, myo7a, nek2, nphp4, nphp4.2, nr2e3,
pcare, pcdh15, pcyt1a, pdzd7, pigt, pnpla6, pnpla7, poc1b, pomgnt1, prom1, prpf6, rax2, rbp3, reep6, rom1, rp1l1, rp9, rpgrip1l, sag, saxo6, sema4a, slc4a7, slc7a14, spata7, tbc1d32,
tfam, tmem216, topors, ttc8, ttll5, ush1c, ush1g, vwa8, whrn, znf408, znf513

Identifier: DOID:10584
Synonyms: pericentral pigmentary retinopathy; pigmentary retinopathies; pigmentary retinopathy; RP; tapetoretinal degeneration; tapetoretinal degenerations
Parent terms: is a retinal degeneration; is a fundus dystrophy; is a Hereditary Eye Diseases
Child terms with annotated genes: Usher syndrome (15); Alstrom syndrome (1); retinitis pigmentosa 107 (1); retinitis pigmentosa 108 (1); isolated microphthalmia 5 (1); retinitis pigmentosa 76 (1); retinitis pigmentosa 96 (1); retinitis pigmentosa 93 (1); retinitis pigmentosa 91 (2); retinitis pigmentosa 92 (1); retinitis pigmentosa 79 (1); retinitis pigmentosa 98 (1); retinitis pigmentosa 97 (1); retinitis pigmentosa 80 (1); retinitis pigmentosa 95 (1); retinitis pigmentosa 78 (1); retinitis pigmentosa 99 (1); retinopathy-sensory neuropathy syndrome (1); Senior-Loken syndrome 4 (2); retinitis pigmentosa 100 (1); retinitis pigmentosa 101 (1); early-childhood-onset neurodegeneration with retinitis pigmentosa, sensorineural hearing loss, and demyelinating peripheral neuropathy (1); multiple congenital anomalies-hypotonia-seizures syndrome 3 (1); PHARC syndrome (1); retinitis pigmentosa 81 (1); retinitis pigmentosa 77 (1); retinal cone dystrophy 4 (1); short stature, hearing loss, retinitis pigmentosa, and distinctive facies (1); short-rib thoracic dysplasia 9 with or without polydactyly (1); Leber congenital amaurosis 14 (1); Leber congenital amaurosis 3 (2); retinitis pigmentosa 59 (1); retinitis pigmentosa 20 (1); retinitis pigmentosa 19 (1); retinitis pigmentosa 32 (1); retinitis pigmentosa 18 (1); retinitis pigmentosa 35 (1); retinitis pigmentosa 12 (2); retinitis pigmentosa 67 (1); retinitis pigmentosa 75 (1); retinitis pigmentosa 58 (1); retinitis pigmentosa 71 (1); retinitis pigmentosa 54 (1); retinitis pigmentosa 28 (1); retinitis pigmentosa 33 (1); retinitis pigmentosa 38 (1); retinitis pigmentosa 26 (1); retinitis pigmentosa 47 (1); retinitis pigmentosa 56 (1); retinitis pigmentosa 4 (3); retinitis pigmentosa 61 (1); retinitis pigmentosa 68 (1); retinitis pigmentosa 40 (1); retinitis pigmentosa 41 (1); retinitis pigmentosa 49 (1); retinitis pigmentosa 43 (1); retinitis pigmentosa 62 (1); retinitis pigmentosa 14 (1); retinitis pigmentosa 7 (2); retinitis pigmentosa 42 (1)
